Thbs1
Mus musculus, miEAA, miRTarBase mature

microRNAs (2):
- mmu-let-7e-5p
- mmu-let-7b-5p
